Organism: Xenopus laevis
Source: Alliance of Genome Resources disease annotations
Evidence codes: IEA electronic annotation

Associated genes (2):
- hyou1.L (hypoxia up-regulated 1 L homeolog): implicated via orthology, IEA based on HYOU1 (Hsa)
- hyou1.S (hypoxia up-regulated 1 S homeolog): implicated via orthology, IEA based on HYOU1 (Hsa)

Disease: immunodeficiency 59
A B cell and dendritic cell deficiency characterized by granulocytopenia, B-cell and dentritic cell deficiency, recurrent septic infections of the respiratory tract, skin, and mucous membranes, and stress-induced hypoglycemia that has material basis in homozygous or compound heterozygous mutation in the HYOU1 gene on chromosome 11q23.3.
Identifier: DOID:0111974
Synonyms: granulocytopenia with immunoglobin abnormality; granulocytopenia with immunoglobulin abnormality; HYOU1-RELATED CONDITION; IMD59; immunodeficiency 59 and hypoglycemia
Parent terms: is a autosomal recessive disease; is a B cell and dendritic cell deficiency; is a agranulocytosis; is a agammaglobulinemia
